# undifferentiated sarcoma

Organism: Homo sapiens
Source: Rat Genome Database disease ontology annotations
Evidence codes: IAGP association of genotype and phenotype

This a heterogeneous group of uncommon soft tissue sarcomas that do not show an identifiable line of differentiation using currently available technologies. This is a diagnosis of exclusion and includes undifferentiated pleomorphic sarcoma (also known as malignant fibrous histiocytoma), undifferentiated spindle cell sarcoma, undifferentiated round cell sarcoma, and undifferentiated epithelioid sarcoma.

Genes annotated directly (1):
- SUFU (SUFU negative regulator of hedgehog signaling): IAGP from ClinVar PMID:16294371

Further genes annotated to more specific terms (4):
- CREB1 (cAMP responsive element binding protein 1)
- MFHAS1 (multifunctional ROCO family signaling regulator 1)
- PPARGC1A (PPARG coactivator 1 alpha)
- RECQL4 (RecQ like helicase 4)

Identifier: DOID:9006050
Synonyms: Unclassified Soft Tissue Sarcoma; Undifferentiated/Unclassified Sarcoma; Undifferentiated/Unclassified Soft Tissue Sarcoma; Undifferentiated Soft Tissue Sarcoma; USTS
Parent terms: is a sarcoma
Child terms with annotated genes: malignant fibrous histiocytoma (4)
